Curated Gene Ontology annotations of one organism
Evidence codes: ISS sequence or structural similarity

extracellular region (cellular component, GO:0005576)
- P0DUG7 (Peptide HSTX-IV): located in, ISS
- P0DUG9 (Peptide HSTX-VI): located in, ISS
- P0DUH2 (Peptide HSTX-IX): located in, ISS
- P0DUH3 (Peptide HSTX-X): located in, ISS
- P0DUH1 (Peptide HSTX-VIII): located in, ISS
- P0DUG8 (Peptide HSTX-V): located in, ISS
- P0DUH0 (Peptide HSTX-VII): located in, ISS
- P0DUG5 (Peptide HSTX-II): located in, ISS
- P0DUG6 (Peptide HSTX-III): located in, ISS
- P0DUH4 (Peptide HSTX-XI): located in, ISS

Organism: Haemadipsa sylvestris
